# adenyl deoxyribonucleotide binding

Organism: Sus scrofa
Source: Gene Ontology annotations
Aspect: molecular function
Evidence codes: IEA electronic annotation

Binding to an adenyl deoxyribonucleotide, any compound consisting of adenosine esterified with (ortho)phosphate or an oligophosphate at any hydroxyl group on the deoxyribose moiety.

Genes annotated directly (1):
- TREX1 (three prime repair exonuclease 1): enables, IEA

Identifier: GO:0032558
Parent terms: is a adenyl nucleotide binding; is a purine deoxyribonucleotide binding
